fluoride transmembrane transport
Candida albicans SC5314, Gene Ontology annotations

The process in which fluoride is transported across a membrane.

Identifier: GO:1903424
Synonyms: fluoride membrane transport; transmembrane fluoride transport
Parent terms: is a inorganic anion transport; is a monoatomic anion transmembrane transport
Child terms with annotated genes: fluoride export across plasma membrane (1)
Aspect: biological process
Evidence codes: IBA biological aspect of ancestor

Genes annotated directly (1):
- CAALFM_C700270WA (fluoride transporter): involved in, IBA
